Organism: Saccharomyces cerevisiae S288C
Source: Gene Ontology annotations
Aspect: cellular component
Evidence codes: IDA direct assay; IPI physical interaction

Genes annotated directly (2):
- PMT1: part of, IDA PMID:12551906; IPI PMID:12551906
- PMT3: part of, IDA PMID:12551906; IPI PMID:12551906

GO term: dolichyl-phosphate-mannose-protein mannosyltransferase Pmt1p-Pmt3p dimer complex
A protein dimer complex that possesses dolichyl-phosphate-mannose-protein mannosyltransferase activity and, in S. cerevisiae, is composed of Pmt1p-Pmt3p.
Identifier: GO:0097583
Parent terms: is a dolichyl-phosphate-mannose-protein mannosyltransferase complex
